Disease: dystonia 35, childhood-onset
Species: Drosophila melanogaster
Database: Alliance of Genome Resources disease annotations
Description: A dystonia characterized by the onset of a dystonic movement disorder in the first year of life that has material basis in compound heterozygous mutation in the SHQ1 gene on chromosome 3p13.
Identifier: DOID:0060955
Synonyms: DYT35
Parent terms: is a autosomal recessive disease; is a dystonia
Evidence codes: IEA electronic annotation

Associated genes (1):
- CG10055 (uncharacterized protein): implicated via orthology, IEA based on SHQ1 (Hsa)
